Organism: Homo sapiens
Source: miEAA, GO Annotations indirect mature

microRNAs (88):
- hsa-miR-4439
- hsa-miR-130a-5p
- hsa-miR-16-5p
- hsa-miR-1281
- hsa-miR-330-3p
- hsa-miR-371a-5p
- hsa-miR-302d-5p
- hsa-miR-512-5p
- hsa-miR-4638-5p
- hsa-miR-6070
- hsa-miR-378a-5p
- hsa-miR-6857-3p
- hsa-miR-23a-3p
- hsa-miR-1236-5p
- hsa-miR-935
- hsa-miR-8485
- hsa-miR-888-5p
- hsa-miR-128-3p
- hsa-miR-6829-3p
- hsa-miR-92a-3p
- hsa-miR-24-3p
- hsa-miR-4765
- hsa-miR-3164
- hsa-miR-484
- hsa-miR-153-5p
- hsa-miR-377-3p
- hsa-miR-507
- hsa-miR-521
- hsa-miR-5696
- hsa-miR-3118
- hsa-miR-6855-3p
- hsa-miR-579-3p
- hsa-miR-6741-3p
- hsa-miR-4668-3p
- hsa-miR-124-3p
- hsa-miR-192-5p
- hsa-miR-888-3p
- hsa-miR-6817-5p
- hsa-miR-4772-3p
- hsa-miR-4501
- hsa-miR-466
- hsa-miR-1286
- hsa-miR-134-5p
- hsa-miR-3941
- hsa-miR-30a-5p
- hsa-miR-23b-3p
- hsa-miR-6820-3p
- hsa-miR-335-5p
- hsa-miR-302b-5p
- hsa-miR-6730-3p
- hsa-miR-4727-5p
- hsa-miR-320a-3p
- hsa-miR-218-5p
- hsa-miR-1304-3p
- hsa-miR-640
- hsa-miR-222-3p
- hsa-miR-4769-3p
- hsa-miR-3613-3p
- hsa-miR-4485-5p
- hsa-miR-4722-5p
- hsa-miR-6790-3p
- hsa-miR-4282
- hsa-miR-4679
- hsa-miR-5193
- hsa-miR-4672
- hsa-miR-4513
- hsa-miR-215-5p
- hsa-miR-873-5p
- hsa-miR-19a-3p
- hsa-miR-3136-5p
- hsa-miR-19b-3p
- hsa-miR-329-3p
- hsa-miR-452-3p
- hsa-miR-4284
- hsa-miR-603
- hsa-miR-148b-3p
- hsa-miR-193b-3p
- hsa-miR-6890-3p
- hsa-miR-376a-2-5p
- hsa-miR-6791-3p
- hsa-miR-944
- hsa-miR-6821-3p
- hsa-miR-23c
- hsa-miR-557
- hsa-miR-1307-3p
- hsa-miR-664b-3p
- hsa-miR-362-3p
- hsa-miR-95-5p

microRNA set: regulation of telomerase RNA localization to Cajal body (GO:1904872)
